# enoyl-[acyl-carrier-protein] reductase (NADH) activity

Organism: Aspergillus nidulans FGSC A4
Source: Gene Ontology annotations
Aspect: molecular function
Evidence codes: IEA electronic annotation; ISS sequence or structural similarity

Catalysis of the reaction: a 2,3-saturated acyl-[ACP] + NAD+ = a (2E)-enoyl-[ACP] + H+ + NADH.

Genes annotated directly (5):
- ANIA_07856 (uncharacterized protein): enables, IEA
- stcK: enables, IEA; ISS
- ANIA_07873 (tetrafunctional fatty acid synthase subunit atnM): enables, IEA; ISS
- ANIA_09408 (tetrafunctional fatty acid synthase subunit FAS1): enables, IEA
- pkiC: enables, IEA; ISS

Identifier: GO:0004318
Parent terms: is a enoyl-[acyl-carrier-protein] reductase [NAD(P)H] activity
